Organism: Homo sapiens
Source: GenCC gene-disease validity submissions

Genes (1):
- TXNDC15 (thioredoxin domain containing 15): strong (autosomal recessive, Labcorp Genetics (formerly Invitae)) PMID:251488 PMID:282790; strong (autosomal recessive, PanelApp Australia) PMID:27894351 PMID:30851085

Disease: meckel syndrome 14
Identifier: MONDO:0030819
